GO term: triglyceride transport
Species: Rattus norvegicus
Database: Gene Ontology annotations
Description: The directed movement of triglyceride into, out of or within a cell, or between cells, by means of some agent such as a transporter or pore. Triglycerides are important components of plant oils, animal fats and animal plasma lipoproteins.
Identifier: GO:0034197
Synonyms: triacylglycerol transport
Parent terms: is a acylglycerol transport
Aspect: biological process
Evidence codes: IDA direct assay; IEA electronic annotation; IMP mutant phenotype; ISO sequence orthology; ISS sequence or structural similarity

Genes annotated directly (6):
- LOC134486712 (platelet glycoprotein 4-like): involved in, ISS; ISO
- Cd36l1 (CD36 molecule like 1): involved in, ISS; ISO
- Vamp7 (vesicle-associated membrane protein 7): involved in, IMP PMID:16495485
- Cd36 (CD36 molecule): involved in, ISS; ISO
- Mttp (microsomal triglyceride transfer protein): involved in, IEA; ISO
- Apoh (apolipoprotein H): involved in, IDA PMID:7078428; ISO
